Organism: Drosophila melanogaster
Source: Alliance of Genome Resources curated wild-type expression (part 2 of 2)

Genes expressed here, continued:
- jbug: (embryonic stage 12, RNA in situ); (embryonic stage 11, RNA in situ)
- KdelR: (embryonic stage 12, RNA in situ); (embryonic stage 11, RNA in situ)
- kni: (embryonic stage 11, immunohistochemistry) PMID:11118880; (embryonic stage 11, RNA in situ); 3 more
- knk: (embryonic stage 11, RNA in situ); (embryonic stage 12, RNA in situ)
- knrl: (embryonic stage 10, RNA in situ); (embryonic stage 12, RNA in situ); 2 more
- koi: (embryonic stage 12, RNA in situ); (embryonic stage 10, RNA in situ); 2 more
- kraken: (embryonic stage 11, RNA in situ); (embryonic stage 12, RNA in situ)
- kune: (embryonic stage 12, RNA in situ); (embryonic stage 11, RNA in situ)
- l(1)G0320: (embryonic stage 12, RNA in situ); (embryonic stage 11, RNA in situ)
- l(2)k01209: (embryonic stage 12, RNA in situ); (embryonic stage 11, RNA in situ)
- l(3)neo38: (embryonic stage 9, RNA in situ); (embryonic stage 12, RNA in situ); 2 more
- lab: (embryonic stage 9, RNA in situ); (embryonic stage 10, RNA in situ)
- Lac: (embryonic stage 12, RNA in situ); (embryonic stage 10, RNA in situ); 2 more
- LanA: (embryonic stage 11, RNA in situ); (embryonic stage 12, RNA in situ)
- larp: (embryonic stage 12, RNA in situ); (embryonic stage 10, RNA in situ); 2 more
- Lime: (embryonic stage 10, RNA in situ); (embryonic stage 11, RNA in situ); 2 more
- link: (embryonic stage 12, RNA in situ); (embryonic stage 11, RNA in situ); 2 more
- LManII: (embryonic stage 12, RNA in situ); (embryonic stage 11, RNA in situ)
- lok: (embryonic stage 12, RNA in situ); (embryonic stage 11, RNA in situ)
- mam (mastermind): (gastrula stage, RNA in situ) PMID:8919747
- Mat89Ba: (embryonic stage 12, RNA in situ); (embryonic stage 11, RNA in situ)
- mav: (embryonic stage 11, RNA in situ) PMID:10906462
- Med: (embryonic stage 12, RNA in situ); (embryonic stage 11, RNA in situ)
- mEFG1: (embryonic stage 11, RNA in situ); (embryonic stage 12, RNA in situ)
- Meltrin: (embryonic stage 11, RNA in situ); (embryonic stage 12, RNA in situ)
- Mes2: (embryonic stage 10, RNA in situ); (embryonic stage 9, RNA in situ); 2 more
- mew: (embryonic stage 11, RNA in situ); (embryonic stage 12, RNA in situ)
- mfas: (embryonic stage 10, RNA in situ); (embryonic stage 9, RNA in situ)
- mgl: (embryonic stage 11, RNA in situ); (embryonic stage 12, RNA in situ)
- milt: (embryonic stage 9, RNA in situ); (embryonic stage 10, RNA in situ)
- miple2: (embryonic stage 9, RNA in situ); (embryonic stage 12, RNA in situ); 2 more
- mld: (embryonic stage 12, RNA in situ); (embryonic stage 11, RNA in situ)
- mod(mdg4): (embryonic stage 11, RNA in situ); (embryonic stage 12, RNA in situ)
- Moe: (embryonic stage 10, RNA in situ); (embryonic stage 11, RNA in situ); 2 more
- mor: (embryonic stage 10, RNA in situ); (embryonic stage 9, RNA in situ)
- mRpL2: (embryonic stage 12, RNA in situ); (embryonic stage 11, RNA in situ)
- mRpL9: (embryonic stage 10, RNA in situ); (embryonic stage 9, RNA in situ)
- msk: (embryonic stage 12, RNA in situ); (embryonic stage 11, RNA in situ)
- Mvk: (embryonic stage 12, RNA in situ); (embryonic stage 11, RNA in situ)
- Myc: (embryonic stage 10, RNA in situ); (embryonic stage 12, RNA in situ); 2 more
- Myo31DF: (embryonic stage 11, RNA in situ); (embryonic stage 12, RNA in situ)
- nclb: (embryonic stage 12, RNA in situ); (embryonic stage 9, RNA in situ); 2 more
- Neb-cGP (Neb-cGP): (embryonic stage 12, RNA in situ); (embryonic stage 11, RNA in situ)
- neo: (embryonic stage 12, RNA in situ); (embryonic stage 11, RNA in situ)
- NHP2: (embryonic stage 12, RNA in situ); (embryonic stage 11, RNA in situ)
- NimC4 (Nimrod C4): (embryonic stage 10, RNA in situ); (embryonic stage 9, RNA in situ)
- noc: (embryonic stage 9, RNA in situ); (embryonic stage 11, RNA in situ); 2 more
- Noc2: (embryonic stage 12, RNA in situ); (embryonic stage 11, RNA in situ)
- nolo: (embryonic stage 12, RNA in situ); (embryonic stage 11, RNA in situ)
- Nopp140: (embryonic stage 10, RNA in situ); (embryonic stage 9, RNA in situ); 2 more
- nrv2 (nervana 2): (embryonic stage 11, RNA in situ); (embryonic stage 12, RNA in situ)
- nst: (embryonic stage 11, RNA in situ); (embryonic stage 12, RNA in situ)
- nub: (embryonic stage 12, RNA in situ); (embryonic stage 11, RNA in situ)
- nuf (nuclear fallout): (embryonic stage 10, RNA in situ); (embryonic stage 9, RNA in situ)
- nw: (embryonic stage 11, RNA in situ); (embryonic stage 12, RNA in situ)
- nyo: (embryonic stage 11, RNA in situ); (embryonic stage 12, RNA in situ)
- oaf: (embryonic stage 9, RNA in situ); (embryonic stage 10, RNA in situ)
- Ocho (ocho): (embryonic stage 9, RNA in situ); (embryonic stage 10, RNA in situ); 2 more
- odd: (embryonic stage 12, RNA in situ); (embryonic stage 10, RNA in situ); 3 more
- Ogdh: (embryonic stage 10, RNA in situ); (embryonic stage 9, RNA in situ)
- ogre: (embryonic stage 12, RNA in situ); (embryonic stage 11, RNA in situ)
- Optix: (embryonic stage 10, RNA in situ); (embryonic stage 9, RNA in situ)
- Osbp: (embryonic stage 11, RNA in situ); (embryonic stage 12, RNA in situ)
- Oseg4: (embryonic stage 11, RNA in situ); (embryonic stage 12, RNA in situ)
- Ost48 (Oligosaccharyltransferase 48kD subunit): (embryonic stage 10, RNA in situ); (embryonic stage 9, RNA in situ)
- p115: (embryonic stage 11, RNA in situ); (embryonic stage 12, RNA in situ)
- p130CAS: (embryonic stage 9, RNA in situ); (embryonic stage 10, RNA in situ); 2 more
- P32: (embryonic stage 12, RNA in situ); (embryonic stage 11, RNA in situ)
- p53: (embryonic stage 10, RNA in situ) PMID:10778859
- pasi1: (embryonic stage 12, RNA in situ); (embryonic stage 11, RNA in situ)
- Pbgs: (embryonic stage 12, RNA in situ); (embryonic stage 11, RNA in situ)
- Pcl: (embryonic stage 12, RNA in situ); (embryonic stage 11, RNA in situ)
- pdgy: (embryonic stage 12, RNA in situ); (embryonic stage 11, RNA in situ)
- peng: (embryonic stage 10, RNA in situ); (embryonic stage 12, RNA in situ); 2 more
- Pgant1: (embryonic stage 9, RNA in situ) PMID:16251381; (embryonic stage 11, RNA in situ) PMID:16251381; 1 more
- Pgant3 (Polypeptide N-Acetylgalactosaminyltransferase 3): (embryonic stage 9, RNA in situ) PMID:16251381; (embryonic stage 11, RNA in situ) PMID:16251381; 1 more
- Pgant35A: (embryonic stage 10, RNA in situ) PMID:16251381; (embryonic stage 9, RNA in situ) PMID:16251381; 1 more
- Pgant4: (embryonic stage 11, RNA in situ) PMID:16251381; (embryonic stage 10, RNA in situ) PMID:16251381; 1 more
- Pgant5: (embryonic stage 11, RNA in situ) PMID:16251381; (embryonic stage 10, RNA in situ) PMID:16251381; 1 more
- Pgant8: (embryonic stage 9, RNA in situ) PMID:16251381; (embryonic stage 11, RNA in situ) PMID:16251381; 1 more
- pit: (embryonic stage 12, RNA in situ); (embryonic stage 11, RNA in situ)
- Pitslre: (embryonic stage 12, RNA in situ); (embryonic stage 11, RNA in situ)
- pnt: (embryonic stage 12, RNA in situ); (embryonic stage 10, RNA in situ); 2 more
- pod1: (embryonic stage 9, RNA in situ); (embryonic stage 10, RNA in situ)
- Polr1B: (embryonic stage 11, RNA in situ); (embryonic stage 12, RNA in situ)
- porin: (embryonic stage 9, RNA in situ); (embryonic stage 11, RNA in situ); 2 more
- POSH: (embryonic stage 12, RNA in situ); (embryonic stage 11, RNA in situ)
- Prat: (embryonic stage 11, RNA in situ); (embryonic stage 12, RNA in situ)
- ps: (embryonic stage 12, RNA in situ); (embryonic stage 11, RNA in situ)
- Ptp61F (Protein tyrosine phosphatase 61F): (embryonic stage 10, RNA in situ); (embryonic stage 9, RNA in situ)
- Pvf2: (embryonic stage 11, RNA in situ); (embryonic stage 12, RNA in situ)
- pxb: (embryonic stage 11, RNA in situ); (embryonic stage 12, RNA in situ)
- pyd: (embryonic stage 10, RNA in situ); (embryonic stage 9, RNA in situ); 2 more
- qsm: (embryonic stage 11, RNA in situ); (embryonic stage 12, RNA in situ)
- qtc: (embryonic stage 12, RNA in situ); (embryonic stage 11, RNA in situ)
- Rab23: (embryonic stage 11, RNA in situ); (embryonic stage 12, RNA in situ)
- Rab6 (Rab6): (embryonic stage 12, RNA in situ); (embryonic stage 11, RNA in situ)
- RanGAP: (embryonic stage 10, RNA in situ); (embryonic stage 9, RNA in situ)
- rau: (embryonic stage 9, RNA in situ); (embryonic stage 12, RNA in situ); 2 more
- Rbp1: (embryonic stage 12, RNA in situ); (embryonic stage 11, RNA in situ)
- rdx: (embryonic stage 12, RNA in situ); (embryonic stage 10, RNA in situ); 2 more
- ref(2)P: (embryonic stage 10, RNA in situ); (embryonic stage 9, RNA in situ)
- REG: (embryonic stage 11, RNA in situ); (embryonic stage 12, RNA in situ)
- Rel: (embryonic stage 12, RNA in situ); (embryonic stage 11, RNA in situ)
- rib: (embryonic stage 12, RNA in situ); (embryonic stage 10, RNA in situ); 2 more
- rngo: (embryonic stage 10, RNA in situ); (embryonic stage 11, RNA in situ); 2 more
- row: (embryonic stage 12, RNA in situ); (embryonic stage 10, RNA in situ); 2 more
- RpL3: (embryonic stage 11, RNA in situ); (embryonic stage 12, RNA in situ)
- rpr (reaper): (embryonic stage 11, in situ reporter) PMID:10778860; (embryonic stage 12, RNA in situ); 3 more
- RpS15Ab: (embryonic stage 11, RNA in situ); (embryonic stage 12, RNA in situ)
- Rrp5: (embryonic stage 11, RNA in situ); (embryonic stage 12, RNA in situ)
- Rs1: (embryonic stage 11, RNA in situ); (embryonic stage 12, RNA in situ)
- Rsod: (embryonic stage 12, RNA in situ); (embryonic stage 11, RNA in situ)
- rst (roughest): (embryonic stage 12, RNA in situ); (embryonic stage 11, RNA in situ)
- rump (rumpelstiltskin): (embryonic stage 11, RNA in situ); (embryonic stage 9, RNA in situ); 2 more
- SAK: (embryonic stage 11, RNA in situ); (embryonic stage 12, RNA in situ)
- sala: (embryonic stage 10, RNA in situ); (embryonic stage 9, RNA in situ)
- sano: (embryonic stage 11, RNA in situ); (embryonic stage 12, RNA in situ)
- Sarm: (embryonic stage 11, RNA in situ); (embryonic stage 12, RNA in situ)
- sax: (embryonic stage 11, RNA in situ); (embryonic stage 12, RNA in situ)
- scat: (embryonic stage 12, RNA in situ); (embryonic stage 11, RNA in situ)
- schlank: (embryonic stage 12, RNA in situ); (embryonic stage 11, RNA in situ)
- scrib (scribble): (embryonic stage 11, RNA in situ); (embryonic stage 12, RNA in situ)
- Sdc (Syndecan): (embryonic stage 10, RNA in situ); (embryonic stage 11, RNA in situ); 2 more
- Sec23: (embryonic stage 11, RNA in situ); (embryonic stage 12, RNA in situ)
- Sec24CD: (embryonic stage 12, RNA in situ); (embryonic stage 11, RNA in situ)
- Sec61beta: (embryonic stage 11, RNA in situ); (embryonic stage 12, RNA in situ)
- Sema5c: (embryonic stage 12, RNA in situ); (embryonic stage 11, RNA in situ)
- Septin2: (embryonic stage 9, RNA in situ); (embryonic stage 10, RNA in situ); 2 more
- Septin5: (embryonic stage 10, RNA in situ); (embryonic stage 9, RNA in situ)
- Sf3b6: (embryonic stage 10, RNA in situ); (embryonic stage 9, RNA in situ); 2 more
- shakB: (embryonic stage 15, RNA in situ) PMID:10440730; (embryonic stage 14, RNA in situ) PMID:10440730; 2 more
- shg: (embryonic stage 11, RNA in situ); (embryonic stage 9, RNA in situ); 2 more
- Shrm (Shroom): (embryonic stage 10, RNA in situ); (embryonic stage 9, RNA in situ); 2 more
- sim: (embryonic stage 12, RNA in situ); (embryonic stage 11, RNA in situ)
- sip3: (embryonic stage 11, RNA in situ); (embryonic stage 12, RNA in situ)
- skl: (embryonic stage 9, RNA in situ); (embryonic stage 11, RNA in situ); 2 more
- slmb: (embryonic stage 11, RNA in situ); (embryonic stage 12, RNA in situ)
- slp1: (embryonic stage 9, RNA in situ); (embryonic stage 10, RNA in situ)
- so: (embryonic stage 9, RNA in situ); (embryonic stage 10, RNA in situ)
- sob: (embryonic stage 10, RNA in situ); (embryonic stage 9, RNA in situ); 2 more
- Sox21a: (embryonic stage 9, RNA in situ) PMID:15943880
- spir: (embryonic stage 11, RNA in situ); (embryonic stage 12, RNA in situ)
- sprt: (embryonic stage 12, RNA in situ); (embryonic stage 11, RNA in situ)
- Spt: (embryonic stage 12, RNA in situ); (embryonic stage 11, RNA in situ)
- Srp19: (embryonic stage 11, RNA in situ); (embryonic stage 12, RNA in situ)
- Srp68: (embryonic stage 12, RNA in situ); (embryonic stage 11, RNA in situ)
- Ssdp: (embryonic stage 9, RNA in situ); (embryonic stage 10, RNA in situ)
- step: (embryonic stage 9, RNA in situ); (embryonic stage 11, RNA in situ); 2 more
- Stt3B: (embryonic stage 12, RNA in situ); (embryonic stage 11, RNA in situ)
- su(Hw) (suppressor of Hairy wing): (embryonic stage 11, RNA in situ); (embryonic stage 12, RNA in situ); 2 more
- Syp: (embryonic stage 11, RNA in situ); (embryonic stage 12, RNA in situ)
- Taf10: (embryonic stage 10, immunohistochemistry) PMID:10669741; (embryonic stage 11, immunohistochemistry) PMID:10669741; 4 more
- Tapdelta: (embryonic stage 12, RNA in situ); (embryonic stage 11, RNA in situ)
- TBC1D23: (embryonic stage 12, RNA in situ); (embryonic stage 11, RNA in situ)
- Tdc1: (embryonic stage 12, RNA in situ); (embryonic stage 11, RNA in situ)
- tin: (embryonic stage 12, RNA in situ); (embryonic stage 11, RNA in situ); 2 more
- tipE: (embryonic stage 11, RNA in situ); (embryonic stage 12, RNA in situ)
- tkv: (embryonic stage 12, RNA in situ); (embryonic stage 11, RNA in situ)
- tld: (embryonic stage 10, RNA in situ); (embryonic stage 9, RNA in situ)
- Tm1: (embryonic stage 11, RNA in situ); (embryonic stage 12, RNA in situ)
- Tmhs (Tetraspan membrane protein in hair cell stereocilia): (embryonic stage 11, RNA in situ); (embryonic stage 10, RNA in situ); 2 more
- Tom20 (Translocase of outer membrane 20): (embryonic stage 11, RNA in situ); (embryonic stage 12, RNA in situ)
- TppII: (embryonic stage 12, RNA in situ); (embryonic stage 11, RNA in situ)
- TRAM: (embryonic stage 12, RNA in situ); (embryonic stage 11, RNA in situ)
- Tre1: (embryonic stage 11, RNA in situ); (embryonic stage 12, RNA in situ)
- Trl: (embryonic stage 11, RNA in situ); (embryonic stage 12, RNA in situ)
- Trmt6: (embryonic stage 11, RNA in situ); (embryonic stage 12, RNA in situ)
- Tsf2: (embryonic stage 11, RNA in situ); (embryonic stage 12, RNA in situ)
- Ttd14: (embryonic stage 11, RNA in situ); (embryonic stage 12, RNA in situ)
- ttk: (embryonic stage 12, RNA in situ); (embryonic stage 11, RNA in situ)
- tup: (embryonic stage 11, RNA in situ); (embryonic stage 10, RNA in situ) PMID:9115734; 1 more
- twr: (embryonic stage 10, RNA in situ); (embryonic stage 12, RNA in situ); 2 more
- U3-55K: (embryonic stage 10, RNA in situ); (embryonic stage 11, RNA in situ); 2 more
- Unc-115a (Uncoordinated 115a): (embryonic stage 10, RNA in situ); (embryonic stage 9, RNA in situ)
- Unc-115b: (embryonic stage 10, RNA in situ); (embryonic stage 9, RNA in situ)
- Usp5: (embryonic stage 12, RNA in situ); (embryonic stage 11, RNA in situ)
- vari: (embryonic stage 11, RNA in situ); (embryonic stage 12, RNA in situ)
- Vdup1: (embryonic stage 11, RNA in situ); (embryonic stage 12, RNA in situ); 2 more
- Vsx1: (embryonic stage 11, RNA in situ); (embryonic stage 12, RNA in situ)
- wbl: (embryonic stage 9, RNA in situ); (embryonic stage 10, RNA in situ)
- wdn: (embryonic stage 11, RNA in situ); (embryonic stage 12, RNA in situ)
- Wdr62: (embryonic stage 11, RNA in situ); (embryonic stage 9, RNA in situ); 2 more
- wg: (embryonic stage 10, RNA in situ); (embryonic stage 9, RNA in situ); 2 more
- wgn: (embryonic stage 11, RNA in situ); (embryonic stage 12, RNA in situ)
- Wnt10: (embryonic stage 11, RNA in situ) PMID:11335117; (embryonic stage 12, RNA in situ) PMID:11335117
- Wnt4: (embryonic stage 11, RNA in situ); (embryonic stage 9, RNA in situ); 2 more
- wrm1: (embryonic stage 11, RNA in situ); (embryonic stage 12, RNA in situ)
- wrm2: (embryonic stage 12, RNA in situ); (embryonic stage 11, RNA in situ)
- yellow-e3: (embryonic stage 9, RNA in situ); (embryonic stage 11, RNA in situ); 2 more
- zld: (embryonic stage 11, RNA in situ); (embryonic stage 12, RNA in situ)

Further genes annotated to more specific terms (8):
- bab2 (bric a brac 2)
- CG16959 (uncharacterized protein)
- dmrt99B (doublesex-Mab related 99B)
- fz3 (frizzled 3)
- GlcAT-I (Glucuronyltransferase I)
- lqfR (liquid facets-Related)
- mey (morpheyus)
- Poxm (Pox meso)

Structure: foregut primordium
A(n) primordium that develops into some foregut.
Identifier: FBbt:00005535
Parent terms: is a primordium
Child terms with annotated genes: esophagus primordium (15); proventriculus inclusive primordium (1)
